Organism: Homo sapiens
Source: Harmonizome dataset GeneRIF Biological Term Annotations
Set type: biological term
Association: gene-biological term associations from literature-supported statements describing functions of genes
Measurement: association by literature curation

Genes (139):
ACE, ACSL1, ADAMTS13, ADIPOQ, ADM, ADRA2B, ADRB2, ALG1, APOA5, APOB, APP, ATM, ATP13A2, ATP7A, ATP7B, AZGP1, BAK1, BAX, BCL2L1, BDNF, BRCA1, BRCA2, C3, CALM1, CCL2,
CCN2, CD36, CDH1, CDH13, CEACAM1, CHEK2, CLN5, CLOCK, COL17A1, CP, DAG1, DENND1A, DES, DISC1, DPAGT1, DPP4, DYSF, E2F1, ENG, ETHE1, ETNPPL, FABP4, FASLG, FGF23, FGFR3,
FLT1, FMR1, FOXF2, GAD1, GBA1, GH1, GHRL, GJA1, GNAS, GRM1, GSK3B, HBA1, HERPUD1, HMGB1, HSD17B2, HSP90AA1, HSPA4, HTR1A, IFITM1, IFNA1, IFNA2, IFNL3, IGF1, IGFBP1, IL10,
IL12A, IL18, IL1B, IL1RN, IL2RA, IL2RB, IL6, IL6R, KCNK9, KIAA0319, KISS1, LAMB3, LDLR, LEP, LIF, LMNA, LPL, MAOA, MAPT, MC4R, MGP, MPZ, MTHFR, MTNR1B, NBN,
NFKB1, NKX2-5, NPPB, NR3C2, NTRK2, OPRM1, OXT, PER1, PER2, PER3, PINK1, PPARGC1A, PROC, PSEN2, RAD51, RBP4, RCAN1, S100A4, SCARB1, SCN5A, SERPINE1, SLC2A1, SLC6A4, SOST, TEF,
TGFB1, TGFBR1, THADA, TLR2, TLR9, TNFRSF11B, TNFSF11, TP53, UCP1, VCAM1, VCP, VEGFA, WWC1, ZC3H12A

Gene set: disturbances
